Disease: Sclerosteosis
Species: Homo sapiens
Database: Orphanet rare diseases and associated genes
Description: Sclerosteosis is a very rare serious sclerosing hyperostosis syndrome characterized clinically by variable syndactyly and progressive skeletal overgrowth (particularly of the skull), resulting in distinctive facial features (mandibular overgrowth, frontal bossing, midfacial hypoplasia), cranial nerve entrapment causing facial palsy and deafness, and potentially lethal elevation of intracranial pressure.
Identifier: ORPHA:3152
Parent terms: is a Primary bone dysplasia with increased bone density

Associated genes (2):
- LRP4 (LDL receptor related protein 4): disease-causing germline mutation(s), PMID:21471202
- SOST (sclerostin): disease-causing germline mutation(s) (loss of function), PMID:20301406
